Organism: Homo sapiens
Source: miEAA, NPInter mature

microRNAs (186):
hsa-miR-4311, hsa-miR-548j-5p, hsa-miR-4318, hsa-miR-20a-3p, hsa-miR-488-3p, hsa-miR-33a-3p, hsa-miR-26a-2-3p, hsa-miR-1202, hsa-miR-548i, hsa-miR-548h-5p, hsa-miR-494-3p, hsa-miR-668-3p, hsa-miR-571, hsa-miR-454-3p, hsa-miR-153-3p, hsa-miR-200a-3p, hsa-miR-665, hsa-miR-4302, hsa-miR-145-3p, hsa-miR-527, hsa-miR-137-3p, hsa-miR-140-3p, hsa-miR-511-5p, hsa-miR-524-3p, hsa-miR-575,
hsa-miR-2052, hsa-miR-29b-2-5p, hsa-miR-376b-3p, hsa-miR-588, hsa-miR-1253, hsa-miR-548d-3p, hsa-miR-1825, hsa-miR-634, hsa-miR-508-3p, hsa-miR-4275, hsa-miR-33b-3p, hsa-miR-432-3p, hsa-miR-29b-1-5p, hsa-miR-205-3p, hsa-miR-155-3p, hsa-miR-550a-3p, hsa-miR-99b-3p, hsa-miR-4307, hsa-miR-891b, hsa-miR-199b-3p, hsa-miR-34c-3p, hsa-miR-1226-3p, hsa-miR-548u, hsa-miR-576-3p, hsa-miR-630,
hsa-miR-448, hsa-miR-548n, hsa-miR-543, hsa-miR-518a-3p, hsa-miR-138-2-3p, hsa-miR-125b-2-3p, hsa-miR-516a-3p, hsa-miR-4328, hsa-miR-548k, hsa-miR-942-5p, hsa-miR-3119, hsa-miR-579-3p, hsa-miR-3136-5p, hsa-miR-129-2-3p, hsa-miR-3120-3p, hsa-miR-187-3p, hsa-miR-3201, hsa-miR-3117-3p, hsa-miR-520g-3p, hsa-miR-410-3p, hsa-miR-99a-3p, hsa-miR-708-3p, hsa-miR-4263, hsa-miR-1283, hsa-miR-186-3p,
hsa-miR-3188, hsa-miR-545-3p, hsa-miR-200b-3p, hsa-miR-483-3p, hsa-miR-548a-3p, hsa-miR-505-3p, hsa-miR-4272, hsa-miR-200c-3p, hsa-miR-877-3p, hsa-miR-4282, hsa-miR-34b-3p, hsa-miR-142-3p, hsa-miR-195-3p, hsa-miR-548c-3p, hsa-miR-520d-3p, hsa-miR-548l, hsa-miR-323a-3p, hsa-miR-26a-1-3p, hsa-miR-4284, hsa-miR-1293, hsa-miR-301b-3p, hsa-miR-489-3p, hsa-miR-100-3p, hsa-miR-24-2-5p, hsa-miR-338-3p,
hsa-miR-19a-3p, hsa-miR-1323, hsa-miR-590-3p, hsa-miR-10a-3p, hsa-miR-107, hsa-miR-3666, hsa-miR-9-3p, hsa-miR-193b-3p, hsa-miR-582-3p, hsa-miR-302c-3p, hsa-miR-335-3p, hsa-miR-1910-5p, hsa-miR-382-3p, hsa-miR-132-3p, hsa-miR-362-3p, hsa-miR-20b-3p, hsa-miR-602, hsa-miR-495-3p, hsa-miR-183-3p, hsa-miR-520h, hsa-miR-3180-3p, hsa-miR-3149, hsa-miR-130b-3p, hsa-miR-3123, hsa-miR-548o-3p,
hsa-miR-548b-3p, hsa-miR-613, hsa-miR-130a-3p, hsa-miR-520f-3p, hsa-miR-380-3p, hsa-miR-3148, hsa-miR-548a-5p, hsa-miR-2117, hsa-miR-3163, hsa-miR-381-3p, hsa-miR-512-3p, hsa-miR-577, hsa-miR-892b, hsa-miR-34a-3p, hsa-miR-300, hsa-miR-204-5p, hsa-miR-1288-3p, hsa-miR-134-5p, hsa-miR-16-2-3p, hsa-miR-626, hsa-miR-544a, hsa-miR-943, hsa-miR-212-3p, hsa-miR-24-1-5p, hsa-miR-645,
hsa-miR-3193, hsa-miR-1248, hsa-miR-889-3p, hsa-miR-600, hsa-miR-141-3p, hsa-miR-301a-3p, hsa-miR-19b-2-5p, hsa-miR-580-3p, hsa-miR-664a-3p, hsa-miR-103a-2-5p, hsa-miR-449b-3p, hsa-miR-199a-3p, hsa-miR-217-5p, hsa-miR-10b-3p, hsa-miR-340-3p, hsa-miR-1286, hsa-miR-2116-3p, hsa-miR-299-3p, hsa-miR-589-3p, hsa-miR-517c-3p, hsa-miR-409-3p, hsa-miR-3161, hsa-miR-425-3p, hsa-miR-548x-3p, hsa-miR-548e-3p,
hsa-miR-3140-3p, hsa-miR-888-3p, hsa-miR-1976, hsa-miR-548w, hsa-miR-4295, hsa-miR-570-3p, hsa-miR-193a-3p, hsa-miR-934, hsa-miR-19b-1-5p, hsa-miR-559, hsa-miR-876-3p

microRNA set: HPRT1
